Pyrimidine Metabolism
Mus musculus, PathWhiz, Enrichment Map gene sets

Identifier: PW000160
Note: members projected from human orthologs

Genes (23):
Ak3, Cad, Cant1, Cda, Cmpk2, Ctps1, Dctd, Dhodh, Dpyd, Dpys, Dut, Gda, Itpa, Nme6, Nt5c2, Rrm2, Rrm2b, Tk1, Tymp, Tyms, Uckl1, Upb1, Upp2
